Organism: Rattus norvegicus
Source: Gene Ontology annotations
Aspect: biological process
Evidence codes: IDA direct assay; ISO sequence orthology

Genes annotated directly (5):
- Agt (angiotensinogen): acts upstream of or within, ISO
- Ecrg4 (ECRG4 augurin precursor): involved in, ISO
- Npff (neuropeptide FF-amide peptide precursor): involved in, IDA PMID:8612481
- Tor2a (torsin family 2, member A): involved in, ISO
- Trpv4 (transient receptor potential cation channel, subfamily V, member 4): acts upstream of or within, ISO

GO term: vasopressin secretion
The regulated release of vasopressin from secretory granules into the blood.
Identifier: GO:0030103
Parent terms: is a peptide hormone secretion
